# hereditary spastic paraplegia 15

Organism: Homo sapiens
Source: DISEASES (Jensen lab), knowledge channel; confidence from 1 to 5

A hereditary spastic paraplegia that has material basis in mutation in the ZFYVE26 gene on chromosome 14q24.1.

Genes annotated directly (1):
- ZFYVE26 (zinc finger FYVE-type containing 26): confidence 5, MedlinePlus

Identifier: DOID:0110768
Synonyms: autosomal recessive spastic paraplegia 15; autosomal recessive spastic paraplegia type 15; hereditary spastic paraparesis type 15; Kjellin syndrome; recessive spastic paraplegia with retinal degeneration; spastic paraplegia 15
Parent terms: is a autosomal recessive disease; is a hereditary spastic paraplegia; is a retinal degeneration
